Compound: PD191731
Species: Homo sapiens
Database: Probes & Drugs

Targets (11):
- ABL1 (ABL proto-oncogene 1, non-receptor tyrosine kinase): biochemical pActivity 5.06
- CYP2C19 (cytochrome P450 family 2 subfamily C member 19): biochemical pActivity 4.64
- CYP2C8 (cytochrome P450 family 2 subfamily C member 8): biochemical pActivity 4.82
- CYP2C9 (cytochrome P450 family 2 subfamily C member 9): biochemical pActivity 4.84
- GABRA1 (gamma-aminobutyric acid type A receptor subunit alpha1): cellular pActivity 9.19
- GABRA3 (gamma-aminobutyric acid type A receptor subunit alpha3): cellular pActivity 8.6
- GABRA5 (gamma-aminobutyric acid type A receptor subunit alpha5): cellular pActivity 7.48
- GABRB2 (gamma-aminobutyric acid type A receptor subunit beta2): cellular pActivity 7.48
- GABRB3 (gamma-aminobutyric acid type A receptor subunit beta3): cellular pActivity 8.6
- GABRG2 (gamma-aminobutyric acid type A receptor subunit gamma2): cellular pActivity 8.6
- PDE4D (phosphodiesterase 4D): biochemical pActivity 5.18
